# dystonia

Organism: Homo sapiens
Source: Rat Genome Database disease ontology annotations
Evidence codes: EXP inferred from experiment; IAGP association of genotype and phenotype; IEP expression pattern; ISO sequence orthology

A movement disease that is characterized by involuntary muscle contractions causing repetitive or twisting movements.

Genes annotated directly (183):
- SPG11 (SPG11 vesicle trafficking associated, spatacsin): IAGP from ClinVar PMID:25741868
- FUS: IAGP from ClinVar PMID:25741868
- PSEN1 (presenilin 1): IAGP from ClinVar PMID:24121961
- ARFGEF3: IAGP from ClinVar PMID:25741868
- GNB1: IAGP from ClinVar PMID:19344873; IAGP from ClinVar PMID:25741868
- CACNA1G: IAGP from ClinVar PMID:25741868
- ACTL6B: IAGP from ClinVar PMID:25741868
- SPG7: IAGP from ClinVar PMID:16534102; IAGP from ClinVar PMID:21623769
- STXBP1: IAGP from ClinVar PMID:25741868
- G6PD: IAGP from ClinVar PMID:10221015
- HPD: IAGP from ClinVar PMID:32581362
- ADGRV1: IAGP from ClinVar PMID:25741868
- SLC6A1: IAGP from ClinVar PMID:25741868
- LRRK2: IAGP from ClinVar PMID:25741868
- KLHL7: IAGP from ClinVar PMID:25741868
- PDHA1: IAGP from ClinVar PMID:17043409; IAGP from ClinVar PMID:20958858
- PIGN: IAGP from ClinVar PMID:25741868
- MECP2: IAGP from ClinVar; IAGP from ClinVar PMID:10508514; IAGP from ClinVar PMID:12081720; 2 more
- SERAC1: EXP from CTD PMID:22683713
- SPAST: IAGP from ClinVar PMID:28492532
- EIF4G1: IAGP from ClinVar PMID:25741868
- KIF1A: IAGP from ClinVar PMID:25741868
- COQ8A: IAGP from ClinVar PMID:22036850; IAGP from ClinVar PMID:25741868
- PTS (6-pyruvoyltetrahydropterin synthase): IAGP from ClinVar PMID:10585341
- COL6A3: EXP from CTD
- RTTN: IAGP from ClinVar PMID:25741868
- AFG3L2: IAGP from ClinVar PMID:25741868
- VPS4A (vacuolar protein sorting 4 homolog A): IAGP from ClinVar PMID:25741868
- OPHN1: IAGP from ClinVar PMID:25741868
- SDHA: IAGP from ClinVar PMID:20484225; IAGP from ClinVar PMID:25741868
- ANO3 (anoctamin 3): EXP from CTD; IAGP from ClinVar PMID:16199547; IAGP from ClinVar PMID:17576681; 4 more
- ATP8A2: IAGP from ClinVar PMID:25741868
- NARS2: IAGP from ClinVar; IAGP from ClinVar PMID:28492532
- DDC (dopa decarboxylase): IAGP from ClinVar PMID:25001633
- MT-ND4: IAGP from ClinVar PMID:14581685; IAGP from ClinVar PMID:28027978
- SPR: IAGP from ClinVar PMID:11443547; IAGP from ClinVar PMID:15241655; IAGP from ClinVar PMID:16917893; 7 more | susceptibility, IAGP PMID:11443547
- CHD8: IAGP from ClinVar PMID:25741868
- L2HGDH: IAGP from ClinVar PMID:16134148
- PEX6: IAGP from ClinVar PMID:19877282
- MOCS1: IAGP from ClinVar PMID:25741868
- ZNF142: IAGP from ClinVar PMID:25741868; IAGP from ClinVar PMID:31036918
- CP: IAGP from ClinVar PMID:16629161
- ATCAY: ISO PMID:14556008; ISO PMID:16246457
- DDX3X: IAGP from ClinVar PMID:22722829
- PLA2G6: IAGP from ClinVar PMID:18414213
- NAA15: IAGP from ClinVar PMID:25741868
- FBN2: IAGP from ClinVar PMID:17576681
- KAT6B: IAGP from ClinVar PMID:25741868
- MED27: IAGP from ClinVar PMID:25741868
- SOX6: IAGP from ClinVar; IAGP from ClinVar PMID:25741868
- LAMA2: IAGP from ClinVar PMID:16199547
- MVK: IAGP from ClinVar PMID:10369261
- NAT8 (N-acetyltransferase 8 (putative)): IAGP from ClinVar PMID:16697227
- ATP7B: IAGP from ClinVar PMID:25741868
- POLR3A (RNA polymerase III subunit A): IAGP from ClinVar PMID:16199547; IAGP from ClinVar PMID:21855841; IAGP from ClinVar PMID:25741868
- TH: EXP from CTD PMID:15505183; IAGP from ClinVar PMID:10407773; IAGP from ClinVar PMID:20056467; 1 more
- SPOP: IAGP from ClinVar PMID:25741868
- TOR1A: EXP from CTD PMID:20227500; EXP from CTD PMID:23222958; IAGP from ClinVar; 7 more
- IRF2BPL: IAGP from ClinVar PMID:25741868
- DRD2: IAGP from ClinVar PMID:10208638; IAGP from ClinVar PMID:10220438; IAGP from ClinVar PMID:17576681; 3 more
- GLRA1: EXP from CTD PMID:17114051
- TSPEAR: IAGP from ClinVar PMID:24033266
- ITPR1: IAGP from ClinVar PMID:10664581; IAGP from ClinVar PMID:12824425
- SQSTM1: IAGP from ClinVar PMID:24042580; IAGP from ClinVar PMID:25741868
- CASK: IAGP from ClinVar PMID:25741868
- NEFL: IAGP from ClinVar PMID:12477167
- SETBP1: IAGP from ClinVar PMID:25741868
- ZNF292: IAGP from ClinVar PMID:25741868
- SCN2A (sodium voltage-gated channel alpha subunit 2): IAGP from ClinVar PMID:18414213; IAGP from ClinVar PMID:25741868
- CYFIP2: IAGP from ClinVar PMID:21107423
- F11: IAGP from ClinVar PMID:15026311
- ALDH5A1: EXP from CTD PMID:17438226
- NGLY1: IAGP from ClinVar PMID:24651605
- GRIA3: IAGP from ClinVar; IAGP from ClinVar PMID:20716669; IAGP from ClinVar PMID:25741868
- CACNA1E: IAGP from ClinVar PMID:25741868
- PNPLA8: IAGP from ClinVar PMID:25741868
- UGP2: IAGP from ClinVar PMID:25741868
- GABBR2: IAGP from ClinVar PMID:25741868
- ATP2B4: ISO PMID:17092653
- CHD3: IAGP from ClinVar PMID:22495309
- GCH1: EXP from CTD PMID:15389992; IAGP from ClinVar; IAGP from ClinVar PMID:18276179; 3 more
- MEF2C: IAGP from ClinVar PMID:25741868
- TPK1: IAGP from ClinVar PMID:25741868
- ATP1A3: EXP from CTD PMID:15260953; IAGP from ClinVar PMID:15260953; IAGP from ClinVar PMID:18675996; 2 more
- AP4M1: IAGP from ClinVar PMID:24700674
- CIZ1: EXP from CTD PMID:23222958; IAGP from ClinVar PMID:16199547; IAGP from ClinVar PMID:17576681; 4 more
- UNC93B1: IAGP from ClinVar PMID:38780621
- FOXG1: IAGP from ClinVar PMID:19578037
- NDUFB11: IAGP from ClinVar PMID:25741868
- RAB18: IAGP from ClinVar PMID:25741868
- CDK13 (cyclin dependent kinase 13): IAGP from ClinVar PMID:25741868
- KCNQ2: IAGP from ClinVar PMID:12742592; IAGP from ClinVar PMID:28492532
- GRIN2A: IAGP from ClinVar PMID:25741868
- SLC18A2: IAGP from ClinVar PMID:25741868
- ARF3: IAGP from ClinVar PMID:25741868
- MIPEP: IAGP from ClinVar PMID:25741868
- THOC6 (THO complex subunit 6): IAGP from ClinVar PMID:25741868
- TTC19: IAGP from ClinVar PMID:25741868
- PPFIA3: IAGP from ClinVar; IAGP from ClinVar PMID:25741868
- EEF1A2: IAGP from ClinVar PMID:25741868
- TRPM3: IAGP from ClinVar PMID:25741868
- AP5Z1: IAGP from ClinVar PMID:25741868
- LOC129934069: IAGP from ClinVar PMID:25741868
- WWOX (WW domain containing oxidoreductase): IAGP from ClinVar PMID:25741868
- WDR73: IAGP from ClinVar PMID:32581362
- DCTN1: IAGP from ClinVar PMID:25741868
- LONP1: IAGP from ClinVar PMID:25741868
- IREB2 (iron responsive element binding protein 2): IAGP from ClinVar PMID:25741868
- BCHE: IEP PMID:2953866
- PNPLA6: IAGP from ClinVar PMID:25033069
- PMM2: IAGP from ClinVar PMID:10386614
- BRCA1: IAGP from ClinVar PMID:25741868
- CYP27A1: IAGP from ClinVar PMID:25558065
- OGT: IAGP from ClinVar PMID:25741868
- DHTKD1 (dehydrogenase E1 and transketolase domain containing 1): IAGP from ClinVar PMID:25741868
- WAC: IAGP from ClinVar PMID:16199547
- BRAF: IAGP from ClinVar PMID:17551924
- TUBB4A: IAGP from ClinVar PMID:22791712; IAGP from ClinVar PMID:24526230; IAGP from ClinVar PMID:24785942
- CACNA1A: IAGP from ClinVar PMID:10024348
- GFM1: IAGP from ClinVar PMID:25741868
- MSH6: IAGP from ClinVar PMID:25741868
- CTNNB1: IAGP from ClinVar PMID:23033978; IAGP from ClinVar PMID:25741868
- SLC2A1: IAGP from ClinVar; IAGP from ClinVar PMID:10980529; IAGP from ClinVar PMID:25741868
- OTOG: IAGP from ClinVar PMID:25741868
- PANK2: IAGP from ClinVar PMID:11479594
- GABRG2 (gamma-aminobutyric acid type A receptor subunit gamma2): IAGP from ClinVar PMID:25741868
- TANGO2: IAGP from ClinVar PMID:26805781
- CHRNA4: EXP from CTD PMID:19404753
- VPS13A (vacuolar protein sorting 13 homolog A): IAGP from ClinVar PMID:25741868
- ATRX: IAGP from ClinVar PMID:25741868
- SATB1 (SATB homeobox 1): IAGP from ClinVar PMID:28492532
- TIMM8A: IAGP PMID:11601506 | susceptibility, IAGP PMID:11405816
- SUCLG1: IAGP from ClinVar PMID:20197121; IAGP from ClinVar PMID:25741868
- NPC1: IAGP from ClinVar PMID:10521290; IAGP from ClinVar PMID:25741868
- SCP2 (sterol carrier protein 2): EXP from CTD PMID:16685654
- C19orf12: IAGP from ClinVar PMID:21981780; IAGP from ClinVar PMID:23166001; IAGP from ClinVar PMID:25741868
- EIF2AK2: IAGP from ClinVar PMID:25741868
- CACNA1D: IAGP from ClinVar; IAGP from ClinVar PMID:26680202
- SETX: IAGP from ClinVar PMID:28492532
- GABRB2: IAGP from ClinVar PMID:25741868
- THAP1: EXP from CTD PMID:23222958; IAGP from ClinVar PMID:32581362
- SYNCRIP: IAGP from ClinVar PMID:25741868
- ADCY5: IAGP from ClinVar; IAGP from ClinVar PMID:11310626; IAGP from ClinVar PMID:16199547; 1 more
- MT-ND1: IAGP from ClinVar PMID:15466014
- FA2H (fatty acid 2-hydroxylase): IAGP from ClinVar PMID:25741868
- PNKD: IAGP from ClinVar PMID:15262732
- MT-TK (mitochondrially encoded tRNA lysine): IAGP from ClinVar PMID:12784281
- SATB2: IAGP from ClinVar PMID:25533962
- ALDH18A1 (aldehyde dehydrogenase 18 family member A1): IAGP from ClinVar PMID:25077174; IAGP from ClinVar PMID:25741868
- CNTNAP1: IAGP from ClinVar PMID:25741868
- KIF5A: IAGP from ClinVar PMID:18853458
- SMARCA4: IAGP from ClinVar PMID:25741868
- PRKRA: EXP from CTD; EXP from CTD PMID:18243799
- PPP5C: IAGP from ClinVar PMID:35361529
- CBS: IAGP from ClinVar PMID:10338090
- SLC6A8: IAGP from ClinVar PMID:15154114
- PHIP: IAGP from ClinVar PMID:25741868
- ACTB: EXP from CTD PMID:16685646; IAGP from ClinVar PMID:12325076; IAGP from ClinVar PMID:25741868
- SLC19A3: IAGP from ClinVar PMID:25741868
- ECHS1: IAGP from ClinVar PMID:25741868; IAGP from ClinVar PMID:26000322
- ATL1: IAGP from ClinVar PMID:15184642
- TBC1D24: IAGP from ClinVar PMID:16855591; IAGP from ClinVar PMID:23526554
- TOMM70: IAGP from ClinVar PMID:25741868
- PENK: ISO PMID:22595488
- KCND3: IAGP from ClinVar PMID:25741868
- CSF1R: IAGP from ClinVar PMID:22197934
- GNAL: EXP from CTD PMID:23222958; IAGP from ClinVar PMID:16199547; IAGP from ClinVar PMID:17576681; 10 more
- IFIH1: IAGP from ClinVar PMID:24686847
- RARB: IAGP from ClinVar PMID:25741868
- RNASEH2A: IAGP from ClinVar PMID:25741868
- CYP2D6: EXP from CTD PMID:16702617
- SLC30A10: EXP from CTD PMID:22926781
- SLC16A2: IAGP from ClinVar PMID:20083155
- KMT2B: EXP from CTD; EXP from CTD PMID:27992417; IAGP from ClinVar; 2 more
- GRIN2B: IAGP from ClinVar PMID:25741868
- CCDC142: IAGP from ClinVar PMID:16697227
- MECR: IAGP from ClinVar PMID:17576681; IAGP from ClinVar PMID:25741868
- KANSL1 (KAT8 regulatory NSL complex subunit 1): IAGP from ClinVar PMID:25741868
- ALS2 (alsin Rho guanine nucleotide exchange factor ALS2): IAGP from ClinVar PMID:32581362
- KNL1: IAGP from ClinVar PMID:18414213
- SLC39A14: IAGP from ClinVar PMID:25741868
- MT-TL1: IAGP from ClinVar PMID:25741868
- TMEM151A: IAGP from ClinVar PMID:25741868

Genes annotated directly: IAGP from ClinVar (22):
TAF1, MYO5A, PLEKHG2, TARS2, CSDE1, ANK2, ADAR, HECW2, SLC30A9, ORC3, PURA, PAPSS1, CAMK2B, FASN, SHANK1, PIK3CA, IMPDH2, TSPOAP1, SLC6A3, DLG4, POLR3B, UNC80

Further genes annotated to more specific terms (77):
- ACTL6A (actin like 6A)
- ADSS1 (adenylosuccinate synthase 1)
- ANKRD11 (ankyrin repeat domain 11)
- AOPEP (aminopeptidase O (putative))
- ARID2 (AT-rich interaction domain 2)
- ATM (ATM serine/threonine kinase)
- ATP13A2 (ATPase cation transporting 13A2)
- ATP5F1B (ATP synthase F1 subunit beta)
- ATP5MC3 (ATP synthase membrane subunit c locus 3)
- CACNA1B (calcium voltage-gated channel subunit alpha1 B)
- CATIP-AS2 (CATIP antisense RNA 2)
- CC2D1A (coiled-coil and C2 domain containing 1A)
- DES (desmin)
- DOK7 (docking protein 7)
- DRD1 (dopamine receptor D1)
- DRD5 (dopamine receptor D5)
- EBF3 (EBF transcription factor 3)
- EFEMP1 (EGF-like fibulin extracellular matrix protein 1)
- EIF2A (eukaryotic translation initiation factor 2A)
- EPG5 (ectopic P-granules 5 autophagy tethering factor)
- EZH1 (enhancer of zeste 1 polycomb repressive complex 2 subunit)
- FBXO7 (F-box protein 7)
- FITM2 (fat storage inducing transmembrane protein 2)
- FLT4 (fms related receptor tyrosine kinase 4)
- GABRA3 (gamma-aminobutyric acid type A receptor subunit alpha3)
- GATA1 (GATA binding protein 1)
- GLI3 (GLI family zinc finger 3)
- GYS2 (glycogen synthase 2)
- HIVEP2 (HIVEP zinc finger 2)
- HLA-DQB1 (major histocompatibility complex, class II, DQ beta 1)
- HPCA (hippocalcin)
- KCNA1 (potassium voltage-gated channel subfamily A member 1)
- KCNA4 (potassium voltage-gated channel subfamily A member 4)
- KCNJ10 (potassium inwardly rectifying channel subfamily J member 10)
- KCNMA1 (potassium calcium-activated channel subfamily M alpha 1)
- KCNN2 (potassium calcium-activated channel subfamily N member 2)
- KCNT1 (potassium sodium-activated channel subfamily T member 1)
- KCTD17 (potassium channel tetramerization domain containing 17)
- KDM5B (lysine demethylase 5B)
- KIAA0586 (KIAA0586)
- KMT2A (lysine methyltransferase 2A)
- KMT2C (lysine methyltransferase 2C)
- KMT2D (lysine methyltransferase 2D)
- KMT5B (lysine methyltransferase 5B)
- LIG3 (DNA ligase 3)
- LSM7 (LSM7 homolog, U6 small nuclear RNA and mRNA degradation associated)
- MAP2K1 (mitogen-activated protein kinase kinase 1)
- MBD5 (methyl-CpG binding domain protein 5)
- MT-TC (mitochondrially encoded tRNA cysteine)
- NEXMIF (neurite extension and migration factor)
- NUP54 (nucleoporin 54)
- OTOGL (otogelin like)
- PAFAH1B1 (platelet activating factor acetylhydrolase 1b regulatory subunit 1)
- PIBF1 (progesterone immunomodulatory binding factor 1)
- PIEZO2 (piezo type mechanosensitive ion channel component 2)
- PQBP1 (polyglutamine binding protein 1)
- PRRT2 (proline rich transmembrane protein 2)
- PTCH1 (patched 1)
- RYR1 (ryanodine receptor 1)
- SETD5 (SET domain containing 5)
- SGCE (sarcoglycan epsilon)
- SHQ1 (SHQ1, H/ACA ribonucleoprotein assembly factor)
- SLC25A4 (solute carrier family 25 member 4)
- SLC25A46 (solute carrier family 25 member 46)
- SLC2A10 (solute carrier family 2 member 10)
- SMARCE1 (SWI/SNF related BAF chromatin remodeling complex subunit E1)
- STAG1 (STAG1 cohesin complex component)
- TBCK (TBC1 domain containing kinase)
- TRPV4 (transient receptor potential cation channel subfamily V member 4)
- UBE2I (ubiquitin conjugating enzyme E2 I)
- UBE3C (ubiquitin protein ligase E3C)
- VPS11 (VPS11 core subunit of CORVET and HOPS complexes)
- VPS16 (VPS16 core subunit of CORVET and HOPS complexes)
- WARS2 (tryptophanyl tRNA synthetase 2, mitochondrial)
- ZBTB10 (zinc finger and BTB domain containing 10)
- ZBTB20 (zinc finger and BTB domain containing 20)
- ZNF532 (zinc finger protein 532)

Identifier: DOID:543
Synonyms: adult-onset dystonia; adult onset dystonias; adult onset idiopathic focal dystonias; adult onset idiopathic torsion dystonias; autosomal dominant familial dystonia; Autosomal Recessive Familial Dystonia
Parent terms: is a movement disease; is a Dyskinesias
Child terms with annotated genes: deafness-dystonia-optic neuronopathy syndrome (2); generalized dystonia (21); focal dystonia (65); multifocal dystonia (3); segmental dystonia (1); autosomal recessive Segawa syndrome (2); Parkinson's disease 14 (2); dystonia 28, childhood-onset (1); dystonia 30 (1); dystonia 31 (1); dystonia 32 (1); dystonia 33 (2); episodic kinesigenic dyskinesia 3 (1); dystonia 35, childhood-onset (1); dystonia 37, early-onset with striatal lesions (1); dystonia 22, juvenile-onset (1); dystonia 22, adult-onset (1); paroxysmal nonkinesigenic dyskinesia 3 (1); early-onset dystonia and/or spastic paraplegia (9); dopamine transporter deficiency syndrome (5); hypermanganesemia with dystonia (2); Siddiqi syndrome (1); childhood-onset dystonia with optic atrophy and basal ganglia abnormalities (1); myoclonic dystonia (3); DOPA-responsive dystonia (1); dystonia 9 (1); glucose transporter type 1 deficiency syndrome 2 (2); paroxysmal nonkinesigenic dyskinesia 1 (2); dystonia 12 (3); sepiapterin reductase deficiency (1); Rolandic epilepsy-paroxysmal exercise-induced dystonia-writer's cramp syndrome (1); Microcephaly, Cataracts, Impaired Intellectual Development, and Dystonia with Abnormal Striatum (1); Mitochondrial Dystonia (1); NEURODEVELOPMENTAL DISORDER WITH DYSTONIA AND SEIZURES (1); Leukoencephalopathy with Dystonia and Motor Neuropathy (1); NEURODEVELOPMENTAL DISORDER WITH ABSENT SPEECH AND MOVEMENT AND BEHAVIORAL ABNORMALITIES (1); Juvenile-Onset Dystonia (1); Episodic Kinesigenic Dyskinesia (3); Dystonia 38, susceptibility to (1)
